Gene set: SW1573
Species: Homo sapiens
Database: Harmonizome dataset CCLE Cell Line Gene Mutation Profiles
Set type: cell line
Association: gene-cell line associations by mutation of gene in cell line
Measurement: gene mutation by hybrid capture sequencing

Genes (95):
LRRK1, MAML3, CACNB2, TEC, MST1R, PTPRC, BTG1, NIPBL, CHD1, INHBA, ADAMTS20, SBK1, PCDH15, ZNF608, PAX3, TLK1, ITGAV, EIF4E, PGR, GUCY2C, ETV1, PRKD3, AKAP6, MECOM, MAF,
EPHA6, CAMK2A, CREB3L2, KMT2C, EPHA5, SETDB1, TTN, TCF12, PTK7, TGFB2, RHEB, PHF3, CLTC, ALPK1, NCAM1, PCM1, AKAP12, AKAP9, REL, RECQL4, SPEN, ADAM10, TTBK1, PSKH1, RASGRF1,
CEP43, SCYL3, FN1, STK31, FGFR3, KRAS, ACACA, GRIA3, AAK1, PMS1, BCL3, HSP90B1, MAP3K14, TMEM123, PDK4, ADAM17, CILK1, NR1H2, MLLT6, TP53, ILK, EPS15, NFKBIA, HDAC4, NFATC1,
AURKC, PRKDC, PGGT1B, NUP214, CAMK1G, ADAM28, ARHGDIB, ASTN1, FZD1, HGF, SMARCB1, ADGRG4, CLTCL1, MMP9, BICRA, TYK2, CTNNB1, PDE4DIP, PTPRT, CNTN6
